# Porphyria Cutanea Tarda

Organism: Homo sapiens
Source: Enrichr library DisGeNET
Set type: genes associated with a disease
Resource: https://www.disgenet.org

Genes (22):
- BCL2 (BCL2 apoptosis regulator)
- CD6 (CD6 molecule)
- CPOX (coproporphyrinogen oxidase)
- CYP1A1 (cytochrome P450 family 1 subfamily A member 1)
- CYP1A2 (cytochrome P450 family 1 subfamily A member 2)
- CYP2E1 (cytochrome P450 family 2 subfamily E member 1)
- EEF1A2 (eukaryotic translation elongation factor 1 alpha 2)
- GSTK1 (glutathione S-transferase kappa 1)
- GSTM1 (glutathione S-transferase mu 1)
- GSTT1 (glutathione S-transferase theta 1)
- HAMP (hepcidin antimicrobial peptide)
- HFE (homeostatic iron regulator)
- HPGDS (hematopoietic prostaglandin D synthase)
- IL6 (interleukin 6)
- MMP3 (matrix metallopeptidase 3)
- PTEN (phosphatase and tensin homolog)
- SLC3A2 (solute carrier family 3 member 2)
- SLCO6A1 (solute carrier organic anion transporter family member 6A1)
- SOAT1 (sterol O-acyltransferase 1)
- TFR2 (transferrin receptor 2)
- TFRC (transferrin receptor)
- UROD (uroporphyrinogen decarboxylase)
